Organism: Homo sapiens
Source: TFLink, small-scale evidence

Targets (1):
- UTRN (utrophin): chromatin immunoprecipitation assay, inferred by curator [HTRI, TRRUST]; PMID 29087512, 22900683, 21672318

Transcription factor: EN1 (engrailed homeobox 1)
